Airway Smooth Muscle UBERON0004225
Homo sapiens, Enrichr library Azimuth Cell Types 2021

Set type: marker genes of a cell type
Resource: https://azimuth.hubmapconsortium.org/

Genes (10):
- CASQ2 (calsequestrin 2)
- ACTA2 (actin alpha 2, smooth muscle)
- FLNA (filamin A)
- KCNAB1 (potassium voltage-gated channel subfamily A regulatory beta subunit 1)
- MYL9 (myosin light chain 9)
- DSTN (destrin, actin depolymerizing factor)
- RERGL (RERG like)
- TPM2 (tropomyosin 2)
- PLN (phospholamban)
- MYH11 (myosin heavy chain 11)
